Organism: Xenopus tropicalis
Source: Alliance of Genome Resources disease annotations
Evidence codes: IEA electronic annotation

Associated genes (97):
- sod2 (superoxide dismutase 2): marker via orthology, IEA based on SOD2 (Hsa)
- ccl20 (C-C motif chemokine ligand 20): marker via orthology, IEA based on CCL20 (Hsa)
- stat3.2 (signal transducer and activator of transcription 3, gene 2): implicated via orthology, IEA based on STAT3 (Hsa), Stat3 (Mmu)
- adrb2 (adrenoceptor beta 2): implicated via orthology, IEA based on ADRB2 (Hsa) | marker via orthology, IEA based on ADRB2 (Hsa)
- comt (catechol-O-methyltransferase): implicated via orthology, IEA based on COMT (Hsa)
- fabp5 (fatty acid-binding protein 5): marker via orthology, IEA based on FABP5 (Hsa)
- LOC100494460 (Fc receptor-like protein 2): marker via orthology, IEA based on FCGR2A (Hsa)
- apoe (apolipoprotein E): implicated via orthology, IEA based on APOE (Hsa)
- ptpn22 (protein tyrosine phosphatase non-receptor type 22): implicated via orthology, IEA based on PTPN22 (Hsa)
- tnf (tumor necrosis factor): implicated via orthology, IEA based on TNF (Hsa)
- tnfrsf8 (TNF receptor superfamily member 8): implicated via orthology, IEA based on tnfrsf1b (Dre)
- nampt (nicotinamide phosphoribosyltransferase): marker via orthology, IEA based on NAMPT (Hsa)
- epas1 (endothelial PAS domain protein 1): marker via orthology, IEA based on EPAS1 (Hsa)
- lta (lymphotoxin alpha): implicated via orthology, IEA based on LTA (Hsa)
- XB5960289 (provisional ortholog of Fc receptor like 4): marker via orthology, IEA based on FCGR2A (Hsa)
- igf1 (insulin like growth factor 1): marker via orthology, IEA based on IGF1 (Hsa)
- fcrla (high affinity immunoglobulin gamma Fc receptor I): marker via orthology, IEA based on FCGR2A (Hsa)
- LOC100490385 (glutathione S-transferase P 1): marker via orthology, IEA based on GSTP1 (Hsa)
- cat (catalase, gene 1): marker via orthology, IEA based on CAT (Hsa)
- il18 (interleukin 18 gene 1): marker via orthology, IEA based on IL18 (Hsa)
- gstt1 (glutathione S-transferase theta 1): marker via orthology, IEA based on GSTT1 (Hsa)
- clu (clusterin): marker via orthology, IEA based on CLU (Hsa)
- LOC116406860 (Fc receptor-like protein 3): marker via orthology, IEA based on FCGR2A (Hsa)
- crp.2 (C-reactive protein, pentraxin-related, gene 2): marker via orthology, IEA based on CRP (Hsa)
- stat4 (signal transducer and activator of transcription 4): implicated via orthology, IEA based on STAT4 (Hsa)
- LOC100496716 (interleukin-18): marker via orthology, IEA based on IL18 (Hsa)
- cat.2 (catalase, gene 2): marker via orthology, IEA based on CAT (Hsa)
- tlr2 (toll like receptor 2): marker via orthology, IEA based on TLR2 (Hsa)
- vdr (vitamin D receptor): implicated via orthology, IEA based on VDR (Hsa)
- rbp4 (retinol binding protein 4): marker via orthology, IEA based on RBP4 (Hsa)
- stat3 (signal transducer and activator of transcription 3 gene 1): implicated via orthology, IEA based on STAT3 (Hsa), Stat3 (Mmu)
- mbl2 (mannose binding lectin 2): implicated via orthology, IEA based on MBL2 (Hsa)
- cyp1a1 (cytochrome P450 family 1 subfamily A member 1): implicated via orthology, IEA based on CYP1A1 (Hsa)
- hif1a (hypoxia inducible factor 1 subunit alpha): marker via orthology, IEA based on HIF1A (Hsa)
- cat.3 (catalase, gene 3): marker via orthology, IEA based on CAT (Hsa)
- crp.1 (C-reactive protein, pentraxin-related, gene 1): marker via orthology, IEA based on CRP (Hsa)
- kdr (kinase insert domain receptor): marker via orthology, IEA based on KDR (Hsa)
- LOC100494132 (Fc receptor-like protein 6): marker via orthology, IEA based on FCGR2A (Hsa)
- vegfb (vascular endothelial growth factor B): implicated via orthology, IEA based on Vegfa (Mmu); IEA based on VEGFA (Hsa) | marker via orthology, IEA based on VEGFA (Hsa)
- cav1 (caveolin 1): marker via orthology, IEA based on CAV1 (Hsa)
- LOC100494743 (intercellular adhesion molecule 5): marker via orthology, IEA based on ICAM1 (Hsa) | implicated via orthology, IEA based on ICAM1 (Hsa)
- mhc2-dab (major histocompatibility complex, class II, DA beta): implicated via orthology, IEA based on HLA-DQB1 (Hsa)
- ccl20a (C-C motif chemokine 20): marker via orthology, IEA based on CCL20 (Hsa)
- bank1 (B cell scaffold protein with ankyrin repeats 1): implicated via orthology, IEA based on BANK1 (Hsa)
- c2 (complement C2): implicated via orthology, IEA based on C2 (Hsa)
- cd40 (CD40 molecule, TNF receptor superfamily member 5): implicated via orthology, IEA based on CD40 (Hsa)
- cast (calpastatin): implicated via orthology, IEA based on CAST (Hsa)
- LOC100497496 (coagulation factor XIII B chain): marker via orthology, IEA based on CFH (Hsa)
- itgb2 (integrin subunit beta 2): implicated via orthology, IEA based on Itgb2 (Mmu)
- vegfa (vascular endothelial growth factor A): implicated via orthology, IEA based on VEGFA (Hsa); IEA based on Vegfa (Mmu) | marker via orthology, IEA based on VEGFA (Hsa)
- LOC100485927 (toll-like receptor 2 type-2): marker via orthology, IEA based on TLR2 (Hsa)
- pmp2 (peripheral myelin protein 2): marker via orthology, IEA based on FABP5 (Hsa)
- kdrl (kinase insert domain receptor like): marker via orthology, IEA based on FLT1 (Hsa)
- tgfb1 (transforming growth factor beta 1): marker via orthology, IEA based on TGFB1 (Hsa) | implicated via orthology, IEA based on TGFB1 (Hsa)
- LOC101730710 (glutathione S-transferase P 1): marker via orthology, IEA based on GSTP1 (Hsa)
- cdkn1a (cyclin-dependent kinase inhibitor 1A): marker via orthology, IEA based on CDKN1A (Hsa)
- ccr6 (chemokine (C-C motif) receptor 6): marker via orthology, IEA based on CCR6 (Hsa)
- irak1 (interleukin 1 receptor associated kinase 1): marker via orthology, IEA based on IRAK1 (Hsa)
- ccr2 (chemokine (C-C motif) receptor 2): marker via orthology, IEA based on CCR2 (Hsa), CCR5 (Hsa)
- sptlc2 (serine palmitoyltransferase, long chain base subunit 2): implicated via orthology, IEA based on Sptlc2 (Mmu)
- mki67 (marker of proliferation Ki-67): marker via orthology, IEA based on MKI67 (Hsa)
- ppard (peroxisome proliferator activated receptor delta): implicated via orthology, IEA based on PPARD (Hsa)
- eln1 (tropoelastin 1): marker via orthology, IEA based on ELN (Hsa)
- il13ra1 (interleukin 13 receptor subunit alpha 1): marker via orthology, IEA based on IL13RA1 (Hsa)
- ctla4 (cytotoxic T-lymphocyte associated protein 4): implicated via orthology, IEA based on CTLA4 (Hsa)
- cfh (complement factor H): marker via orthology, IEA based on CFH (Hsa)
- tap2 (transporter 2, ATP-binding cassette, sub-family B (MDR/TAP)): implicated via orthology, IEA based on TAP2 (Hsa)
- fabp4 (fatty acid binding protein 4, adipocyte): marker via orthology, IEA based on FABP5 (Hsa)
- svep1l (sushi, von Willebrand factor type A, EGF and pentraxin domain containing 1 like): marker via orthology, IEA based on CFH (Hsa)
- mhc2-daa (major histocompatibility complex, class II, DA alpha): implicated via orthology, IEA based on HLA-DQA1 (Hsa)
- cfi (complement factor I): marker via orthology, IEA based on CFI (Hsa)
- apcs.3 (amyloid P component, serum gene 1): marker via orthology, IEA based on CRP (Hsa)
- ttc7a (tetratricopeptide repeat domain 7A): implicated via orthology, IEA based on Ttc7 (Mmu)
- cfb (complement factor B): implicated via orthology, IEA based on CFB (Hsa)
- dusp1 (dual specificity phosphatase 1): marker via orthology, IEA based on DUSP1 (Hsa)
- tap1 (transporter 1, ATP-binding cassette, sub-family B (MDR/TAP)): implicated via orthology, IEA based on TAP1 (Hsa)
- cadm2 (cell adhesion molecule 2): implicated via orthology, IEA based on CADM2 (Hsa)
- LOC100135405 (uncharacterized LOC100135405): implicated via orthology, IEA based on COMT (Hsa)
- apcs.2 (amyloid P component, serum, gene 2): marker via orthology, IEA based on CRP (Hsa)
- anxa1.3 (annexin A1 gene 3): marker via orthology, IEA based on ANXA1 (Hsa)
- alb (albumin): implicated via orthology, IEA based on ALB (Hsa)
- arpc4 (actin related protein 2/3 complex subunit 4): implicated via orthology, IEA based on Arpc4 (Mmu)
- itgb1 (integrin subunit beta 1): implicated via orthology, IEA based on ITGB1 (Hsa)
- LOC116406716 (transporter 2, ATP binding cassette subfamily B member): implicated via orthology, IEA based on TAP2 (Hsa)
- comt.2 (catechol-O-methyltransferase gene 2): implicated via orthology, IEA based on COMT (Hsa)
- gstk1 (glutathione S-transferase kappa 1): marker via orthology, IEA based on GSTK1 (Hsa)
- XB22062350 (provisional ortholog of N-acetyltransferase 2): implicated via orthology, IEA based on NAT2 (Hsa)
- LOC100494903 (intercellular adhesion molecule 5): implicated via orthology, IEA based on ICAM1 (Hsa) | marker via orthology, IEA based on ICAM1 (Hsa)
- il20 (interleukin 20): implicated via orthology, IEA based on IL20 (Hsa)
- tnfrsf1a (TNF receptor superfamily member 1A): marker via orthology, IEA based on TNFRSF1A (Hsa)
- il10 (interleukin 10): implicated via orthology, IEA based on IL10 (Hsa)
- fcrlb (Fc receptor like B): marker via orthology, IEA based on FCGR2A (Hsa)
- LOC116406858 (high affinity immunoglobulin gamma Fc receptor I-like): marker via orthology, IEA based on FCGR2A (Hsa)
- gstm1 (glutathione S-transferase mu 1): marker via orthology, IEA based on GSTM1 (Hsa)
- fcgr1 (Fc receptor, IgG, high affinity I): marker via orthology, IEA based on FCGR2A (Hsa)
- anxa1 (annexin A1 gene 1): marker via orthology, IEA based on ANXA1 (Hsa)
- ccl20.2 (C-C motif chemokine 20 gene 2): marker via orthology, IEA based on CCL20 (Hsa)

Further genes annotated to more specific terms (11):
- ap1s3 (adaptor related protein complex 1 subunit sigma 3)
- mmp1 (matrix metallopeptidase 1)
- LOC105946710 (C-C motif chemokine 4 homolog)
- ccl4 (C-C motif chemokine ligand 4)
- mhc1-uca (major histocompatibility complex, class 1, UC alpha chain)
- LOC100489735 (matrix metalloproteinase-18)
- LOC105947414 (adapter protein CIKS)
- mhc1-uaa (major histocompatibility complex, class I, UA alpha chain)
- pecam1 (platelet and endothelial cell adhesion molecule 1)
- LOC100491214 (matrix metalloproteinase-18)
- card14 (caspase recruitment domain family member 14)

Disease: psoriasis
A skin disease that is characterized by patches of thick red skin and silvery scales.
Identifier: DOID:8893
Synonyms: palmoplantaris pustulosis; PALMOPLANTAR PUSTULOSIS; Psoriases; pustular psoriasis 2; pustular psoriasis of palms and soles; pustulosis of palms and soles
Parent terms: is a autoimmune disease of skin and connective tissue; is a primary immunodeficiency disease; is a Papulosquamous Skin Diseases
Child terms with annotated genes: psoriasis 2 (1); psoriasis 15 (1); psoriasis 1 (2); psoriasis 13 (1); pustulosis of palm and sole (2); psoriatic arthritis (15)
